Bronchitis
Homo sapiens, Harmonizome dataset DISEASES Experimental Gene-Disease Association Evidence Scores 2025

A bronchial disease that is an inflammation of the bronchial tubes. It is caused by bacteria and viruses. The disease has_symptom cough with mucus, has_symptom shortness of breath, has_symptom low fever and has_symptom chest tightness. (Human Disease Ontology, DOID_6132)

Set type: disease
Association: gene-disease associations by integrating evidence from experimental studies
Measurement: genetic association by data aggregation from genome-wide association and other genetic association studies

Genes (26):
FAM13A TIGD2 CHRNB4 PSMA4 CHRNA5 CHRNA3 HYKK KLF11 CYS1 RRM2 GRHL1 CAMK2D ARSJ POLR2L CRACR2B PNPLA2 TSPAN4 CEND1 TALDO1 RPLP2 CD151 SLC25A22 AP2A2 CHID1 PIDD1
GATD1
